# positive regulation of fat cell differentiation (GO:0045600)

Organism: Homo sapiens
Source: miEAA, GO Annotations indirect mature

microRNAs (802):
hsa-let-7a-3p, hsa-let-7a-5p, hsa-let-7b-3p, hsa-let-7b-5p, hsa-let-7c-5p, hsa-let-7e-5p, hsa-let-7f-1-3p, hsa-let-7f-2-3p, hsa-miR-1-3p, hsa-miR-100-3p, hsa-miR-100-5p, hsa-miR-101-5p, hsa-miR-103a-2-5p, hsa-miR-103a-3p, hsa-miR-105-5p, hsa-miR-106a-5p, hsa-miR-106b-3p, hsa-miR-106b-5p, hsa-miR-10a-5p, hsa-miR-10b-3p, hsa-miR-10b-5p, hsa-miR-1179, hsa-miR-1183, hsa-miR-1185-1-3p, hsa-miR-1185-2-3p,
hsa-miR-1207-5p, hsa-miR-122-5p, hsa-miR-1224-3p, hsa-miR-1224-5p, hsa-miR-1226-5p, hsa-miR-1236-3p, hsa-miR-1237-5p, hsa-miR-124-3p, hsa-miR-124-5p, hsa-miR-1245b-5p, hsa-miR-1249-5p, hsa-miR-1250-3p, hsa-miR-125a-3p, hsa-miR-125a-5p, hsa-miR-125b-1-3p, hsa-miR-125b-5p, hsa-miR-126-3p, hsa-miR-126-5p, hsa-miR-1260a, hsa-miR-1260b, hsa-miR-1264, hsa-miR-1269a, hsa-miR-1269b, hsa-miR-127-3p, hsa-miR-1271-5p,
hsa-miR-1273h-3p, hsa-miR-1273h-5p, hsa-miR-1275, hsa-miR-1276, hsa-miR-1277-5p, hsa-miR-128-1-5p, hsa-miR-128-2-5p, hsa-miR-128-3p, hsa-miR-1285-5p, hsa-miR-129-5p, hsa-miR-1294, hsa-miR-1295b-3p, hsa-miR-1296-3p, hsa-miR-1298-3p, hsa-miR-1299, hsa-miR-1304-3p, hsa-miR-1306-5p, hsa-miR-1307-3p, hsa-miR-130a-3p, hsa-miR-130b-3p, hsa-miR-1321, hsa-miR-133a-3p, hsa-miR-133b, hsa-miR-1343-3p, hsa-miR-1343-5p,
hsa-miR-138-5p, hsa-miR-143-3p, hsa-miR-1468-3p, hsa-miR-146a-5p, hsa-miR-146b-5p, hsa-miR-1470, hsa-miR-148a-3p, hsa-miR-148a-5p, hsa-miR-148b-3p, hsa-miR-149-3p, hsa-miR-149-5p, hsa-miR-150-5p, hsa-miR-151a-5p, hsa-miR-151b, hsa-miR-152-3p, hsa-miR-152-5p, hsa-miR-153-5p, hsa-miR-1537-5p, hsa-miR-1539, hsa-miR-155-5p, hsa-miR-15a-3p, hsa-miR-15a-5p, hsa-miR-15b-5p, hsa-miR-16-5p, hsa-miR-17-3p,
hsa-miR-17-5p, hsa-miR-181a-5p, hsa-miR-181b-5p, hsa-miR-181c-5p, hsa-miR-181d-5p, hsa-miR-182-3p, hsa-miR-182-5p, hsa-miR-1827, hsa-miR-183-3p, hsa-miR-183-5p, hsa-miR-184, hsa-miR-185-3p, hsa-miR-185-5p, hsa-miR-186-3p, hsa-miR-186-5p, hsa-miR-188-5p, hsa-miR-18a-5p, hsa-miR-18b-5p, hsa-miR-1908-5p, hsa-miR-1909-3p, hsa-miR-190a-3p, hsa-miR-191-5p, hsa-miR-1914-3p, hsa-miR-1915-3p, hsa-miR-192-3p,
hsa-miR-192-5p, hsa-miR-193b-3p, hsa-miR-193b-5p, hsa-miR-194-3p, hsa-miR-195-5p, hsa-miR-196b-5p, hsa-miR-1976, hsa-miR-199a-3p, hsa-miR-199a-5p, hsa-miR-199b-3p, hsa-miR-19a-3p, hsa-miR-19b-3p, hsa-miR-200b-3p, hsa-miR-203a-3p, hsa-miR-204-5p, hsa-miR-205-3p, hsa-miR-205-5p, hsa-miR-2054, hsa-miR-206, hsa-miR-208a-5p, hsa-miR-208b-5p, hsa-miR-20a-3p, hsa-miR-20a-5p, hsa-miR-20b-5p, hsa-miR-21-5p,
hsa-miR-211-5p, hsa-miR-2113, hsa-miR-2116-3p, hsa-miR-2116-5p, hsa-miR-214-3p, hsa-miR-215-5p, hsa-miR-216a-3p, hsa-miR-216a-5p, hsa-miR-218-5p, hsa-miR-219a-1-3p, hsa-miR-22-3p, hsa-miR-22-5p, hsa-miR-221-3p, hsa-miR-222-5p, hsa-miR-223-3p, hsa-miR-2355-3p, hsa-miR-23a-3p, hsa-miR-23a-5p, hsa-miR-23b-3p, hsa-miR-23b-5p, hsa-miR-24-3p, hsa-miR-2467-3p, hsa-miR-25-5p, hsa-miR-2681-5p, hsa-miR-26b-3p,
hsa-miR-26b-5p, hsa-miR-27a-3p, hsa-miR-27a-5p, hsa-miR-27b-3p, hsa-miR-296-3p, hsa-miR-297, hsa-miR-298, hsa-miR-29a-3p, hsa-miR-29b-3p, hsa-miR-29c-3p, hsa-miR-300, hsa-miR-301b-3p, hsa-miR-302a-3p, hsa-miR-302b-3p, hsa-miR-302b-5p, hsa-miR-302c-3p, hsa-miR-302d-3p, hsa-miR-302d-5p, hsa-miR-302e, hsa-miR-3074-5p, hsa-miR-30a-3p, hsa-miR-30a-5p, hsa-miR-30b-3p, hsa-miR-30b-5p, hsa-miR-30c-1-3p,
hsa-miR-30c-2-3p, hsa-miR-30c-5p, hsa-miR-30d-3p, hsa-miR-30d-5p, hsa-miR-30e-3p, hsa-miR-30e-5p, hsa-miR-3116, hsa-miR-3122, hsa-miR-3126-5p, hsa-miR-3127-3p, hsa-miR-3129-5p, hsa-miR-3130-3p, hsa-miR-3131, hsa-miR-3135b, hsa-miR-3140-3p, hsa-miR-3142, hsa-miR-3145-3p, hsa-miR-3145-5p, hsa-miR-3148, hsa-miR-3150a-3p, hsa-miR-3152-5p, hsa-miR-3153, hsa-miR-3156-3p, hsa-miR-3157-5p, hsa-miR-3158-5p,
hsa-miR-3162-3p, hsa-miR-3166, hsa-miR-3175, hsa-miR-3179, hsa-miR-3180, hsa-miR-3180-3p, hsa-miR-3182, hsa-miR-3183, hsa-miR-3184-5p, hsa-miR-3185, hsa-miR-3191-5p, hsa-miR-3193, hsa-miR-3194-5p, hsa-miR-3196, hsa-miR-32-3p, hsa-miR-3202, hsa-miR-320a-3p, hsa-miR-320c, hsa-miR-323b-3p, hsa-miR-324-5p, hsa-miR-326, hsa-miR-328-3p, hsa-miR-328-5p, hsa-miR-330-3p, hsa-miR-330-5p,
hsa-miR-331-3p, hsa-miR-335-3p, hsa-miR-335-5p, hsa-miR-33b-5p, hsa-miR-340-5p, hsa-miR-342-5p, hsa-miR-345-3p, hsa-miR-346, hsa-miR-34a-5p, hsa-miR-34b-3p, hsa-miR-34b-5p, hsa-miR-3606-3p, hsa-miR-3609, hsa-miR-361-3p, hsa-miR-3613-3p, hsa-miR-3614-3p, hsa-miR-363-3p, hsa-miR-3652, hsa-miR-365a-3p, hsa-miR-365b-3p, hsa-miR-3663-3p, hsa-miR-3667-3p, hsa-miR-3672, hsa-miR-3679-3p, hsa-miR-3680-3p,
hsa-miR-3681-3p, hsa-miR-3686, hsa-miR-3688-3p, hsa-miR-3689a-3p, hsa-miR-3689b-3p, hsa-miR-3689c, hsa-miR-3689d, hsa-miR-371a-5p, hsa-miR-371b-5p, hsa-miR-372-3p, hsa-miR-372-5p, hsa-miR-373-3p, hsa-miR-373-5p, hsa-miR-374a-3p, hsa-miR-374a-5p, hsa-miR-374b-3p, hsa-miR-374b-5p, hsa-miR-374c-5p, hsa-miR-375-3p, hsa-miR-376a-5p, hsa-miR-377-5p, hsa-miR-378a-3p, hsa-miR-378a-5p, hsa-miR-378b, hsa-miR-378c,
hsa-miR-378d, hsa-miR-378e, hsa-miR-378f, hsa-miR-378h, hsa-miR-378i, hsa-miR-381-3p, hsa-miR-382-3p, hsa-miR-382-5p, hsa-miR-3908, hsa-miR-3909, hsa-miR-3910, hsa-miR-3913-5p, hsa-miR-3919, hsa-miR-3922-5p, hsa-miR-3924, hsa-miR-3925-5p, hsa-miR-3937, hsa-miR-3942-3p, hsa-miR-3944-5p, hsa-miR-3975, hsa-miR-3977, hsa-miR-3978, hsa-miR-409-3p, hsa-miR-421, hsa-miR-422a,
hsa-miR-423-5p, hsa-miR-424-5p, hsa-miR-4252, hsa-miR-4254, hsa-miR-4255, hsa-miR-4258, hsa-miR-4263, hsa-miR-4270, hsa-miR-4271, hsa-miR-4273, hsa-miR-4276, hsa-miR-4279, hsa-miR-4283, hsa-miR-4284, hsa-miR-4285, hsa-miR-4287, hsa-miR-4292, hsa-miR-4297, hsa-miR-4300, hsa-miR-4301, hsa-miR-4306, hsa-miR-4310, hsa-miR-4311, hsa-miR-4313, hsa-miR-4317,
hsa-miR-4319, hsa-miR-4324, hsa-miR-4328, hsa-miR-433-3p, hsa-miR-4418, hsa-miR-4422, hsa-miR-4424, hsa-miR-4428, hsa-miR-4430, hsa-miR-4434, hsa-miR-4436a, hsa-miR-4437, hsa-miR-4438, hsa-miR-4441, hsa-miR-4447, hsa-miR-4463, hsa-miR-4469, hsa-miR-4472, hsa-miR-4477a, hsa-miR-4481, hsa-miR-4485-5p, hsa-miR-4488, hsa-miR-4491, hsa-miR-4493, hsa-miR-4495,
hsa-miR-4499, hsa-miR-4504, hsa-miR-450a-1-3p, hsa-miR-4510, hsa-miR-4516, hsa-miR-451a, hsa-miR-451b, hsa-miR-452-3p, hsa-miR-4520-2-3p, hsa-miR-4524a-3p, hsa-miR-4524a-5p, hsa-miR-4524b-5p, hsa-miR-4525, hsa-miR-4529-3p, hsa-miR-4529-5p, hsa-miR-4533, hsa-miR-4537, hsa-miR-455-3p, hsa-miR-4638-3p, hsa-miR-4643, hsa-miR-4644, hsa-miR-4651, hsa-miR-4652-3p, hsa-miR-4653-3p, hsa-miR-4657,
hsa-miR-4659a-3p, hsa-miR-4659b-3p, hsa-miR-466, hsa-miR-4661-3p, hsa-miR-4664-5p, hsa-miR-4665-5p, hsa-miR-4666a-3p, hsa-miR-4666a-5p, hsa-miR-4667-3p, hsa-miR-4667-5p, hsa-miR-4672, hsa-miR-4676-5p, hsa-miR-4677-5p, hsa-miR-4685-3p, hsa-miR-4685-5p, hsa-miR-4688, hsa-miR-4689, hsa-miR-4690-3p, hsa-miR-4691-5p, hsa-miR-4695-3p, hsa-miR-4695-5p, hsa-miR-4697-5p, hsa-miR-4699-3p, hsa-miR-4700-3p, hsa-miR-4700-5p,
hsa-miR-4709-3p, hsa-miR-4713-5p, hsa-miR-4717-5p, hsa-miR-4718, hsa-miR-4720-3p, hsa-miR-4722-3p, hsa-miR-4723-3p, hsa-miR-4723-5p, hsa-miR-4725-3p, hsa-miR-4726-3p, hsa-miR-4728-5p, hsa-miR-4731-5p, hsa-miR-4732-3p, hsa-miR-4735-3p, hsa-miR-4735-5p, hsa-miR-4739, hsa-miR-4742-3p, hsa-miR-4743-3p, hsa-miR-4745-5p, hsa-miR-4747-5p, hsa-miR-4753-3p, hsa-miR-4753-5p, hsa-miR-4756-5p, hsa-miR-4757-3p, hsa-miR-4760-3p,
hsa-miR-4760-5p, hsa-miR-4761-3p, hsa-miR-4763-3p, hsa-miR-4768-5p, hsa-miR-4771, hsa-miR-4772-3p, hsa-miR-4778-3p, hsa-miR-4782-5p, hsa-miR-4789-3p, hsa-miR-4789-5p, hsa-miR-4793-3p, hsa-miR-4795-3p, hsa-miR-4796-3p, hsa-miR-4799-5p, hsa-miR-4802-3p, hsa-miR-486-3p, hsa-miR-494-3p, hsa-miR-495-3p, hsa-miR-495-5p, hsa-miR-496, hsa-miR-497-5p, hsa-miR-498-5p, hsa-miR-4999-5p, hsa-miR-5000-3p, hsa-miR-5002-5p,
hsa-miR-5009-5p, hsa-miR-5010-5p, hsa-miR-5011-5p, hsa-miR-502-3p, hsa-miR-502-5p, hsa-miR-503-5p, hsa-miR-504-3p, hsa-miR-504-5p, hsa-miR-505-3p, hsa-miR-506-3p, hsa-miR-5088-3p, hsa-miR-5089-5p, hsa-miR-509-3-5p, hsa-miR-509-5p, hsa-miR-5093, hsa-miR-510-3p, hsa-miR-5100, hsa-miR-511-3p, hsa-miR-511-5p, hsa-miR-512-3p, hsa-miR-513a-3p, hsa-miR-513a-5p, hsa-miR-513c-3p, hsa-miR-513c-5p, hsa-miR-514b-5p,
hsa-miR-516b-5p, hsa-miR-5187-3p, hsa-miR-518c-5p, hsa-miR-5190, hsa-miR-5192, hsa-miR-5193, hsa-miR-5194, hsa-miR-5196-5p, hsa-miR-519d-3p, hsa-miR-519d-5p, hsa-miR-520a-3p, hsa-miR-520b-3p, hsa-miR-520c-3p, hsa-miR-520d-3p, hsa-miR-520e-3p, hsa-miR-520f-3p, hsa-miR-520g-3p, hsa-miR-520h, hsa-miR-526b-3p, hsa-miR-526b-5p, hsa-miR-532-3p, hsa-miR-542-3p, hsa-miR-542-5p, hsa-miR-544a, hsa-miR-545-3p,
hsa-miR-548a-3p, hsa-miR-548aa, hsa-miR-548ac, hsa-miR-548ae-3p, hsa-miR-548ah-3p, hsa-miR-548ah-5p, hsa-miR-548aj-3p, hsa-miR-548aj-5p, hsa-miR-548am-3p, hsa-miR-548an, hsa-miR-548ap-3p, hsa-miR-548aq-3p, hsa-miR-548ar-3p, hsa-miR-548as-3p, hsa-miR-548at-3p, hsa-miR-548at-5p, hsa-miR-548av-3p, hsa-miR-548aw, hsa-miR-548ay-3p, hsa-miR-548az-3p, hsa-miR-548az-5p, hsa-miR-548bb-3p, hsa-miR-548d-3p, hsa-miR-548e-3p, hsa-miR-548e-5p,
hsa-miR-548f-3p, hsa-miR-548f-5p, hsa-miR-548g-3p, hsa-miR-548g-5p, hsa-miR-548h-3p, hsa-miR-548j-3p, hsa-miR-548m, hsa-miR-548n, hsa-miR-548t-3p, hsa-miR-548t-5p, hsa-miR-548x-3p, hsa-miR-548x-5p, hsa-miR-548z, hsa-miR-551b-5p, hsa-miR-5571-5p, hsa-miR-5580-3p, hsa-miR-5581-5p, hsa-miR-5582-3p, hsa-miR-5584-3p, hsa-miR-5587-5p, hsa-miR-5589-5p, hsa-miR-5591-5p, hsa-miR-561-3p, hsa-miR-567, hsa-miR-5681a,
hsa-miR-5685, hsa-miR-5687, hsa-miR-569, hsa-miR-5692a, hsa-miR-5692b, hsa-miR-5692c, hsa-miR-5694, hsa-miR-5696, hsa-miR-5698, hsa-miR-5700, hsa-miR-5703, hsa-miR-5704, hsa-miR-5706, hsa-miR-575, hsa-miR-576-5p, hsa-miR-578, hsa-miR-579-3p, hsa-miR-581, hsa-miR-582-3p, hsa-miR-582-5p, hsa-miR-583, hsa-miR-586, hsa-miR-597-3p, hsa-miR-605-3p, hsa-miR-605-5p,
hsa-miR-6077, hsa-miR-608, hsa-miR-6083, hsa-miR-6086, hsa-miR-609, hsa-miR-6090, hsa-miR-611, hsa-miR-6126, hsa-miR-6127, hsa-miR-6129, hsa-miR-6130, hsa-miR-6133, hsa-miR-6134, hsa-miR-616-5p, hsa-miR-619-5p, hsa-miR-624-3p, hsa-miR-625-3p, hsa-miR-625-5p, hsa-miR-627-3p, hsa-miR-629-3p, hsa-miR-637, hsa-miR-642b-5p, hsa-miR-646, hsa-miR-6499-3p, hsa-miR-6503-3p,
hsa-miR-6504-3p, hsa-miR-6506-5p, hsa-miR-6507-5p, hsa-miR-6511b-5p, hsa-miR-6512-5p, hsa-miR-6513-3p, hsa-miR-6513-5p, hsa-miR-6515-3p, hsa-miR-6516-5p, hsa-miR-654-3p, hsa-miR-655-3p, hsa-miR-655-5p, hsa-miR-656-3p, hsa-miR-658, hsa-miR-663a, hsa-miR-664a-3p, hsa-miR-664b-3p, hsa-miR-665, hsa-miR-670-5p, hsa-miR-6720-3p, hsa-miR-6721-5p, hsa-miR-6722-3p, hsa-miR-6726-5p, hsa-miR-6727-3p, hsa-miR-6731-5p,
hsa-miR-6732-5p, hsa-miR-6733-5p, hsa-miR-6734-3p, hsa-miR-6734-5p, hsa-miR-6736-3p, hsa-miR-6737-5p, hsa-miR-6738-3p, hsa-miR-6738-5p, hsa-miR-6739-3p, hsa-miR-6739-5p, hsa-miR-6742-3p, hsa-miR-6742-5p, hsa-miR-6743-5p, hsa-miR-6747-3p, hsa-miR-6747-5p, hsa-miR-6749-3p, hsa-miR-6754-5p, hsa-miR-6756-3p, hsa-miR-6756-5p, hsa-miR-6757-5p, hsa-miR-6758-3p, hsa-miR-676-3p, hsa-miR-6760-5p, hsa-miR-6763-5p, hsa-miR-6764-3p,
hsa-miR-6764-5p, hsa-miR-6766-5p, hsa-miR-6768-5p, hsa-miR-6769b-3p, hsa-miR-6777-3p, hsa-miR-6777-5p, hsa-miR-6778-3p, hsa-miR-6779-5p, hsa-miR-6780a-3p, hsa-miR-6780a-5p, hsa-miR-6780b-5p, hsa-miR-6783-3p, hsa-miR-6783-5p, hsa-miR-6785-5p, hsa-miR-6787-3p, hsa-miR-6787-5p, hsa-miR-6788-5p, hsa-miR-6791-3p, hsa-miR-6791-5p, hsa-miR-6792-3p, hsa-miR-6793-5p, hsa-miR-6794-3p, hsa-miR-6795-5p, hsa-miR-6797-5p, hsa-miR-6798-5p,
hsa-miR-6803-5p, hsa-miR-6805-5p, hsa-miR-6807-5p, hsa-miR-6808-5p, hsa-miR-6809-3p, hsa-miR-6811-5p, hsa-miR-6812-5p, hsa-miR-6816-5p, hsa-miR-6817-3p, hsa-miR-6819-5p, hsa-miR-6824-3p, hsa-miR-6825-5p, hsa-miR-6827-5p, hsa-miR-6829-3p, hsa-miR-6830-3p, hsa-miR-6832-3p, hsa-miR-6833-3p, hsa-miR-6834-5p, hsa-miR-6835-3p, hsa-miR-6836-3p, hsa-miR-6837-5p, hsa-miR-6838-5p, hsa-miR-6840-3p, hsa-miR-6844, hsa-miR-6849-3p,
hsa-miR-6851-5p, hsa-miR-6852-3p, hsa-miR-6852-5p, hsa-miR-6853-3p, hsa-miR-6858-3p, hsa-miR-6864-3p, hsa-miR-6866-3p, hsa-miR-6867-5p, hsa-miR-6868-3p, hsa-miR-6870-5p, hsa-miR-6873-3p, hsa-miR-6873-5p, hsa-miR-6875-3p, hsa-miR-6875-5p, hsa-miR-6877-5p, hsa-miR-6878-5p, hsa-miR-6881-3p, hsa-miR-6883-5p, hsa-miR-6885-5p, hsa-miR-6887-3p, hsa-miR-6887-5p, hsa-miR-6888-5p, hsa-miR-6889-5p, hsa-miR-6890-3p, hsa-miR-6893-5p,
hsa-miR-7-5p, hsa-miR-708-5p, hsa-miR-7106-3p, hsa-miR-7108-3p, hsa-miR-7109-5p, hsa-miR-711, hsa-miR-7110-3p, hsa-miR-7111-3p, hsa-miR-7111-5p, hsa-miR-7112-5p, hsa-miR-7113-5p, hsa-miR-7151-3p, hsa-miR-7153-5p, hsa-miR-7155-5p, hsa-miR-7156-3p, hsa-miR-7156-5p, hsa-miR-7157-5p, hsa-miR-744-5p, hsa-miR-767-5p, hsa-miR-7844-5p, hsa-miR-7847-3p, hsa-miR-7849-3p, hsa-miR-7850-5p, hsa-miR-7852-3p, hsa-miR-7853-5p,
hsa-miR-8055, hsa-miR-8058, hsa-miR-8061, hsa-miR-8068, hsa-miR-8070, hsa-miR-8085, hsa-miR-8089, hsa-miR-873-3p, hsa-miR-877-3p, hsa-miR-887-5p, hsa-miR-9-5p, hsa-miR-920, hsa-miR-92a-2-5p, hsa-miR-92a-3p, hsa-miR-93-5p, hsa-miR-936, hsa-miR-939-3p, hsa-miR-939-5p, hsa-miR-940, hsa-miR-942-3p, hsa-miR-942-5p, hsa-miR-95-5p, hsa-miR-9500, hsa-miR-96-5p, hsa-miR-98-3p,
hsa-miR-98-5p, hsa-miR-99a-5p
